urea cycle
Aspergillus nidulans FGSC A4, Gene Ontology annotations

The sequence of reactions by which arginine is synthesized from ornithine, then cleaved to yield urea and regenerate ornithine. The overall reaction equation is NH3 + CO2 + aspartate + 3 ATP + 2 H2O = urea + fumarate + 2 ADP + 2 phosphate + AMP + diphosphate.

Identifier: GO:0000050
Synonyms: ornithine cycle; urea biosynthesis; urea biosynthetic process
Parent terms: is a biosynthetic process; is a urea metabolic process
Aspect: biological process
Evidence codes: IBA biological aspect of ancestor; IEA electronic annotation

Genes annotated directly (2):
- agaA: involved in, IBA; IEA
- ANIA_01883 (argininosuccinate synthase): involved in, IBA
